ZNF676 (zinc finger protein 676)
Homo sapiens, ChEA3 tissue library, breast

Content: genes co-expressed with the factor in samples of this tissue

Co-expressed genes (300):
ZNF729, VN1R85P, BNIP3P30, ZNF727, ZNF728, RNF10, ZNF208, BCL2, SPATA6, RP11-10F11.2, BRAF, ZNF209P, ATP7A, ZNF107, NXNL2, CTC-340A15.1, RP11-561N12.2, IL21R, HMGB1P25, RP11-149F8.3, RP11-288G3.3, CTD-2285G11.1, SERPINI2, FAR2P3, RP1-59B16.1,
RPS10P20, NMRK1, RP11-262D11.2, FNDC8, RP11-324J13.3, GTF2F2P2, TRIM51G, AC003045.1, TRIM51DP, CCDC136, RP11-474L11.5, RPS26P34, NDUFB4P2, ZNF92P2, HLA-DRB7, RPS15AP32, ZNF98, COX6B1P5, RP11-403N16.5, RP11-119H12.3, BCRP7, EZHIP, WASHC2EP, RP11-849F2.10, ZNF492,
GHR, RP11-296P7.4, KIAA0513, IGLVVI-22-1, ZSCAN16, OR6K1P, VN1R87P, MRPL53P1, TRGC2, NOTCH2P1, TMBIM7P, HNRNPCL1, UGT3A2, AC007279.2, ATP5MGP2, ZNF91, RPS26P47, ARHGEF12, YBX1P1, TNIK, CTD-2561J22.2, CTD-2501B8.1, AGGF1P3, AC009065.1, TRAV6,
ADH7, ST6GAL2, RP3-393P12.1, RHOXF1P3, ELL, GRAMD4P7, YBX1P3, DNAJC5B, TTLL13, RP3-509L4.3, RP11-409K15.1, RP11-25H11.1, PRLR, RPL23AP35, HLA-DPB1, GOLGA2P11, STS, GAPDHP20, RP11-296E7.1, ACOT4, GAPDHP39, RBBP7, AC060834.2, KLF2P4, LGALS9DP,
RP11-313J2.1, ARHGAP10, PCDHA3, RP11-330L19.1, SOWAHA, GABRA4, RPS4XP9, PGR, BNIP3P34, NPIPB9, RSL24D1P1, RP3-417G15.1, AC009362.2, PRDM5, CTD-3233P19.8, RP11-271C24.3, RPS24P6, NLRP11, MTCO1P28, PAF1, RAX2, MKRN3, YBX1P10, PPEF1, XG,
FAM197Y9, RP11-52B19.10, HLA-DPB2, WBP2NL, MYL12AP1, CDK15, YBX1P6, SIGLEC10, HNRNPCP8, ERVV-2, UBE2QL1, TIRAP, PCDHA1, BRAFP1, AC007969.5, ESR2, SAMD3, NPEPPS, RPS10P5, FASLG, ATP6V1G1P2, PPP4R3B, PTGER3, LGI1, LA16C-431H6.6,
SSX2B, IGHV1OR15-3, SYBU, ZNF43, CHRNG, UBE2V1P1, ALG10B, ZNF101P2, OLFML3, CEMIP2, NLK, IFT56, RP11-264F23.1, NSL1, CIMIP4, TRGV5, CT45A3, FAR2P2, GAGE12F, GAGE12G, POU4F2, CTD-2313J17.3, SLC6A16, AUH, PCDHB8,
GAGE2A, ISG20L2, RP11-65N13.6, NAA30, VPS13C, C3orf52, LIN28A, GUSBP3, SSX2, ODAD4, PCDHB17P, MRPL27, SATB1, SSX13P, ZNF442, MYL12BP3, ZNF680, SORL1, FYTTD1, ENPP4, ZNF875, RP11-168J18.6, RGPD3, MEI4, WWC3,
RHOT1, BKGD, RPS15P5, ZNF613, NLGN4X, SPAG16, SSX3, GAGE10, SPTA1, CC2D2B, C11orf52, AC004004.2, RPS10P3, RHOXF1P1, GAGE13, RP11-307L3.2, KANSL1, RP11-718B12.1, ABCC6P1, EML5, RP11-483G21.3, ZNF420, RP11-619A10.1, GH1, SPMAP2L,
PPP4R4, AC073551.1, RBMXP4, ACOT6, ZNF615, ZFP2, HNRNPA3P2, MANBA, RP11-680E19.2, BNIPL, SYNGR2, AC010733.5, ZNF736, GAGE1, RAMACL, RTP1, RP11-288C17.1, C10orf143, FTLP2, ENPP5, ZNF849P, SLC2A5, ARHGEF38, HOATZ, ACAD10,
TIAM2, SGSM1, RP5-827C21.1, VPS26B, FRG1FP, ANKEF1, TMEM161BP1, CACNG3, ANO5, SMIM11B, LRRC8B, ZNF717, TMEM268, SNX19, ZNF626, HOXC11, RP11-408E1.1, MTATP6P9, ARFGEF1, PRAMEF4, ATP4B, OR11G2, RP11-548H18.2, SLFN11, DNAJC14,
DNM1P46, CXorf38, EIF3EP2, ZNF737, AC024162.2, ZFAND4, ZNF678, MCCC1, CABYRP1, PCDHGA1, ZNF254, ABCC6, PCDHA10, FMN1, SLC40A1, CNDP2, SLC11A2, LRRN3, ELP4, TMEM178B, AC097374.2, MTND5P22, OCA2, CCDC160, FMO5
